Organism: Homo sapiens
Source: CellMarker 2.0
Tissue: Embryonic heart
Condition: normal

Marker genes (4):
- CDH5 (cadherin 5): experiment (PMID 30713072, 31722692)
- KDR (kinase insert domain receptor): review (PMID 34272501)
- PECAM1 (platelet and endothelial cell adhesion molecule 1): experiment (PMID 30713072); review (PMID 34272501)
- VWF (von Willebrand factor): experiment (PMID 30713072)

Cell type: Endothelial cell, Embryonic heart
Cell Ontology: CL:0000115
Papers: Population and Single-Cell Analysis of Human Cardiogenesis Reveals Unique LGR5 Ventricular Progenitors in Embryonic Outflow Tract. Developmental cell 2019 (PMID 30713072) | Genomic frontiers in congenital heart disease. Nature reviews. Cardiology 2021 (PMID 34272501) | Single-cell reconstruction of differentiation trajectory reveals a critical role of ETS7 in human cardiac lineage commitment. BMC biology 2019 (PMID 31722692)
